Organism: Mus musculus
Source: Alliance of Genome Resources disease annotations
Further genes annotated only to more specific terms: 613
Evidence codes: IEA electronic annotation

Associated genes (2):
- Ftl2-ps (ferritin light polypeptide 2, pseudogene): implicated via orthology, IEA based on FTL (Hsa)
- Ftl1 (ferritin light polypeptide 1): implicated via orthology, IEA based on FTL (Hsa)

Disease: basal ganglia disease
A brain disease that is characterized by dysfunctional movement, located in basal ganglia that has material basis in diseased components of the basal ganglia and associated neural circuits.
Identifier: DOID:679
Synonyms: basal ganglia diseases; Basal Ganglia Disorder; basal ganglia disorders; Extrapyramidal Disorder; Extrapyramidal Disorders; Lenticulostriate Disorder
Parent terms: is a brain disease
Child terms with annotated genes: biotin-responsive basal ganglia disease (3); basal ganglia calcification (18); syndromic X-linked intellectual disability 5 (1); Parkinsonism (409); childhood-onset dystonia with optic atrophy and basal ganglia abnormalities (1); Waisman syndrome (1); Woodhouse-Sakati syndrome (1); basal ganglia cerebrovascular disease (1); Gilles de la Tourette syndrome (9); Huntington's disease (134); pantothenate kinase-associated neurodegeneration (7); multiple system atrophy (23); progressive supranuclear palsy (8); Wilson disease (8); Dystonia Musculorum Deformans (7); frontotemporal dementia (62)
